microRNA set: peptidase activity (GO:0008233)
Species: Rattus norvegicus
Database: miEAA, GO Annotations indirect mature

microRNAs (7):
rno-miR-664-3p, rno-miR-290, rno-miR-338-3p, rno-miR-132-3p, rno-miR-29b-3p, rno-miR-125a-5p, rno-miR-133a-3p
